Organism: Homo sapiens
Source: ChEA3 tissue library, heart
Content: genes co-expressed with the factor in samples of this tissue

Co-expressed genes (300):
ZNF354C, NEK11, ZNF45, RPS6KC1, CDC27, FKTN, MED23, RSPRY1, RAB22A, ZNF654, SKIC3, SPTLC2, DNAJC13, DHX40, ZNF285, COG6, CHM, ZFP1, CSNK1G3, AGPS, SCFD1, LCA5, PPP1R21, AP3B1, TM9SF3,
USP40, BIVM-ERCC5, ARFIP1, PLRG1, OAT, TANK, MTDH, TAF2, RECQL, SMC6, SEC23A, CANX, IRAK4, BBS7, PDGFC, ENOX1, COG3, ATP11B, RIT1, SUSD1, SEC23IP, RIOK2, FAM114A2, ZNF510, EDEM3,
PIGN, ZNF224, APPBP2, STAG1, EXTL2, PIGF, ATP2C1, MAML2, ZNF420, AP4E1, LTN1, UBA6, FAM171B, MAP4K3, SLC10A7, RABGEF1, COPB1, POLR1B, BLTP2, HCFC2, CLTC, GOLGA5, IFT74, TMEM181, WDR47,
ACTR3, VPS41, ATF6, SRPK2, ZNF461, EXOC2, KLHL9, WDR11, RP2, TXNRD3, TMEM263, SUCO, CTR9, OSBPL8, QNG1, METTL4, IPO8, MIER1, CNOT6, PUS10, ZKSCAN5, MINDY3, SLC12A2, LZTFL1, RNF6,
CDK19, MAP4K5, SPAG9, ZHX1, DOCK7, ZFP28, ASCC3, SCAF11, WASHC4, SLC35A1, UGGT1, RAP1GDS1, HLTF, CMTR2, WDFY1, CLINT1, CPOX, TRAPPC8, LAMP2, UBE3C, ODR4, CEP290, USP48, UTP25, ZUP1,
SNX4, BTBD10, ZNF879, SLC24A1, PIK3C3, ZNF2, POLH, DCLRE1C, PALS1, DZIP1, GTF2H1, ANKIB1, PRRG1, ZNF343, RASA2, ASPH, GDAP1, RIGI, PARP4, IMPACT, ZNF182, EEA1, VPS26A, OSGIN2, INTS8,
CEP170, AKAP10, MYNN, ZNF561, INTS14, RAPH1, RABEP1, RBBP5, TCF12, TTC13, AC084219.2, PARD3B, SLFN12, TBC1D19, RASA1, COPS2, ARB2A, NFKB1, ARHGEF3, NOL8, ZNF846, EXOC5, PPWD1, ATF2, TBC1D9,
HDLBP, GOSR2, TMEM184C, ABI1, SNX7, RNF145, SNX30, FZD6, NCBP1, SMG8, JRKL, USO1, FBXO28, GLMN, RNF111, UBLCP1, TRIM32, LEMD3, CD2AP, GPR180, MAN1A2, DTD2, ZNF234, NSMAF, TMTC3,
HHAT, RP11-632K20.7, TSLIG2, FRRS1, CCNG2, ZNF616, COP1, ARMCX5, CAMSAP2, SLC16A4, EXT2, REEP3, MAN2A1, SESTD1, SNIP1, ALKBH8, SLC35D1, SLC41A2, CDC50A, FAM13B, TTC8, MAP4K4, NBN, ZNF222, THUMPD2,
ADAM10, ARNT, RNGTT, EXOC1, RIC1, STT3B, SLC26A2, PIGG, GNG12, MSH3, MSL3, DCTN4, RBM45, ZNF146, SLC25A32, MIA3, VIRMA, FKBP14, CDV3, TBC1D12, KIF3B, LRRC27, ATRN, DOP1A, ZFP82,
FBXL2, PAK3, ENTPD7, IBTK, YME1L1, TMEM131L, GALNT1, UPF2, NSF, GTF2H3, ASAP2, SLC30A6, PGM3, NEMP2, RUFY2, PON2, ZSCAN20, CEP19, ZNF221, CLIC4, RELCH, LNPK, KDM4C, RP11-463D19.2, IFT88,
DNAJC24, CTBS, DCAF10, FAM76B, TWSG1, KLHL20, SCARB2, TMEM237, CDK13, RLF, KLHL27, RRBP1, HBS1L, RYK, C22orf23, CEP44, HDAC8, ZNF18, TRIM4, GTF3C3, NIPAL2, ZNF135, SUMF1, TRIM37, DLG1

Transcription factor: ZNF229 (zinc finger protein 229)
